# LYMPHOCYTE

Organism: Homo sapiens
Source: Enrichr library TISSUES Curated 2025
Set type: genes or proteins expressed in a tissue or cell type
Resource: https://tissues.jensenlab.org/Search

Genes (725):
SERBP1, VCPKMT, SIPA1, XPR1, IRF2, SF3A1, RPS12, HNRNPD, IL13, MTHFD1, CARHSP1, NLK, REV1, HAUS3, TPI1, MACROD1, HDAC1, ATP5MK, RPSA, PCBP2, SAXO6, CETN3, GPX3, TESPA1, NDUFA2,
RPL11, YWHAB, HMGN2, TUBB4A, KRT1, E2F3, CHST15, STAMBPL1, VSIR, RPS2, PTPN11, RTCB, THNSL2, CCT3, CD99L2, SKAP2, MKKS, WAS, U2AF1, PLK1, DDX1, ABCB9, CNTRL, PITRM1, FYN,
CLASP1, PRKCSH, CEP57L1, SLC7A8, ASNS, PTCRA, USP14, NUCKS1, CALM3, CXCR5, RBM14-RBM4, PPP1R12A, OFD1, IFNA21, HSPA8, POLR1A, NAIP, SNRNP27, FPGS, QARS1, KIR3DL1, IGF2R, RPS16, S1PR5, DGKA,
SRSF9, CCL3, RPL36, CCT2, AP1M1, GPSM1, IL18BP, LRRFIP2, CD5, TCEA1, HSPD1, IFI16, DCTN2, CSNK1D, TNFRSF18, SLC25A6, SDCBP, VPS13B, RPL9, CDX2, HNRNPA3, RPS21, BMF, AKAP9, COX6B1,
SCART1, BIN1, SERPINA1, CCL4, FN1, FMNL1, RBM25, RPS25, PAICS, ZBP1, ACTR1A, MPHOSPH9, MYO9B, GMPR2, STAM, TYR, SLBP, RBM17, TRIM21, SNRPB2, IPO5, CSF1, POLE, CASP8AP2, SLF2,
GRM3, MCM7, CEP63, THUMPD1, KRT14, SIGMAR1, TIRAP, DCTN5, EVL, SIRPG, HLA-DRB3, SRRM1, TNFRSF10D, HNRNPU, CASP4, HSPA4, DAZAP1, GATA3, ACIN1, AGTR1, MAPK14, IRAK3, CXCR4, KRT10, NME7,
PTPRCAP, HDGF, RPL29, ALMS1, GSTM4, BRD7, ARHGAP45, SPICE1, AHCTF1, RPL27, MS4A1, FNBP1, MTF2, RCC2, KIR2DL3, SAFB2, FAT1, PCM1, NLRP1, TCHP, MYH10, MPHOSPH8, IL10, MTREX, PRPF8,
CHUK, TSC1, CCDC77, RPL30, PROC, RPS3A, CRTAC1, KRT5, CDK5RAP2, SLAMF8, BRD8, HNRNPM, IL13RA1, PTGES3, RPL18, CEP85L, SH2D3C, IL1R1, SH3KBP1, SLC7A5, ARHGEF39, CD44, HNRNPF, KDM2A, RACK1,
TPP2, PGRMC1, RPL15, IL17RA, CLTC, BAG6, FLT3, NFAM1, PKM, TUFM, USP4, RPRD2, PDS5B, FANCA, SCAF11, ZNF395, DHX15, GTF2H2, CRACR2B, ABCB10, TCFL5, BAG1, IMPDH2, VDAC1, FAM161A,
CD2BP2, PRORP, CCM2, HYLS1, SULT1A3, SAMHD1, EPN1, G3BP1, NFATC3, VIM, RPL18A, DMTN, COG4, GNL1, SH3BP1, KIR2DS2, TMEM40, CEP135, HLA-DRB1, RSL24D1, UBASH3B, PTK2, RPS18, MRPL13, TUBB4B,
UBE2D2, CEP72, TANK, EIF4A3, CORO1A, JPT1, HSBP1, PLCG1, ATP5F1B, CD226, PCBP1, VIPR2, CD82, TUBGCP2, CCT8, GARS1, KRT2, RPS8, CSE1L, CASP10, EEF2, GAPDH, CD1E, DCTN1, EIF3L,
NEK2, FASTK, TRAF3, EIF4A1, FCGR2B, TLX1, CHKB, MECP2, SNRNP200, ANXA6, PRKAR2A, NFATC1, STK10, NDFIP2, LSM14A, TAPBP, MCM6, EEF1D, WRAP73, SLC25A5, H4C15, PFN1, RFX5, TP73, ITPR1,
SNRPD2, EPB41L2, RFXANK, OXA1L, CCNO, TSC22D3, IL17F, RALGPS2, HNRNPK, AKNA, BIN2, RTTN, TLE5, MYO1F, TCP1, PRKAR1A, CD8B, HBB, EEF1B2, YWHAE, CEP128, MAPRE1, ACTR3, ILF3, SLC25A3,
GOLGA3, SMC3, CD47, NCR2, ANKRD26, HNRNPAB, SEMA4D, PTPN7, IMMT, NAP1L1, NFKBID, FOLR2, PLEK, PPP1R9B, KBTBD8, SF3B2, HNRNPC, VPS13A, RPL12, FKBP3, DAXX, ELAVL1, TUBGCP3, RNF19B, PLXDC2,
CCT7, IFT81, NFIL3, RO60, CAPZA1, LTB, POU2AF1, EPRS1, RPS6KA3, SULT1A4, SF1, TARBP1, DYNC1H1, HAUS2, PSMD13, RPL10A, CLEC2D, THRAP3, TRPV2, RPL32, SSNA1, TUBG1, PHB2, MARS1, CEP76,
RSL1D1, CEP41, TLR1, EDRF1, CEP120, PCNT, RPS11, APAF1, STAMBP, CSNK1E, RPS19, CDK1, NEDD1, SBF1, CETN2, RASGRP1, ZC3H18, HGD, CEP250, PABPC4, EDC4, PIBF1, DLGAP5, GZMA, CCP110,
PPIL2, CCHCR1, NCOA6, CEBPG, TSC2, FGFBP2, PTPN2, RPS15A, CEP192, AXIN2, RALY, DHX9, CD28, CROCC, RFXAP, DOCK2, TNFSF11, FLNB, ENO1, TUBA4A, CEP95, ALDH5A1, WDR1, SNRPD3, RPL19,
CEP89, RPL38, BRD2, PHGDH, TRA2B, RPL7, IWS1, S100A4, HMGA1, NPM1, GON7, LRIG1, RPL27A, FASN, HNRNPA2B1, MYL6, KIF2C, CCNG2, MAPRE2, MYH9, SH2D2A, ICOSLG, CFLAR, RPS3, CCNY,
RPL5, HP1BP3, CCSAP, NELFE, RPS14, NHERF1, DYNC1I2, CEP97, PPIA, SLAMF1, CHEK2, CALM2, PGK1, IL33R, CASP9, URB1, CEP290, S100A9, RNPS1, RAVER1, RNF41, GZMK, HSPA9, MAP2K6, NFATC4,
CASP6, STRIP1, TOX4, ASCC3, SFPQ, LOC112694756, CEP78, GART, ATP5F1A, ARHGDIB, EIF5B, ITGB2, CCDC86, TUBGCP6, PFKP, MATR3, PYCR2, PCSK5, DUT, HSP90AA1, TRAIP, FAAP100, OTUD7B, BCL2A1, LSP1,
PARD6A, PPP1R8, HUS1, PON1, CAP1, PIP4P1, MPIG6B, POC5, SNRPF, CD99, GRB2, KPNA4, PABPC1, CEP57, CEP43, CHCHD3, MKNK1, SELL, DYNLL1, POC1B, VPS72, CD244, ZNF43, GLG1, KIF4A,
CASP8, UTP18, ABI1, FANCD2, CLASP2, ACTG1, HSP90AB1, PLCG2, PSIP1, XPNPEP1, EXOSC10, FAF2, PRDX1, AIF1, TRIM28, MPHOSPH6, NOTCH2, RCSD1, PPP2R3C, PRPS1L1, RPS15, U2AF2, PSMA3, HERC6, IL12RB2,
ANP32B, KTN1, SERPINA2, PSMD12, STIM1, H2BC21, IL23R, RPLP2, CD59, RPL14, RPS4X, HDGFL3, RPL31, XRCC6, CPAP, CASP3, RPS5, PMP22, HIRIP3, TRMO, LMNB1, SOX6, MAP4K5, UBA52, MAP2K1,
PSAT1, PSMD2, TM9SF1, TBC1D31, CCT4, THOC1, LGALS1, TOP2B, PLEC, CTR9, DRP2, LCK, CEP152, TCF7, APBB1IP, RPL7A, AAK1, RPS9, OAS1, DSCAM, N4BP2, CKAP5, ALDH18A1, RPL6, BCLAF1,
DDX56, CCL3L1, SNTB1, TIMM50, PTPN6, PAFAH1B1, TUBGCP5, PSMC2, YWHAG, PRRC2A, KIR3DL2, FLNA, CEP131, DNAJC17, FOXM1, TLR2, EEF1G, DGLUCY, DECR1, RAPH1, NUP62, LRCH3, NSFL1C, GTF2H4, CMC4,
YWHAQ, CCT5, RYR3, CASP7, MYO18B, NIN, DYNC1LI1, EGR3, DNAJA1, TPD52L2, PRDX2, LDHA, SMARCC2, ADRA1A, ATXN7, DOCK7, RPL3, GP1BB, CCNK, PPIG, SORT1, NAT8, TMPO, PNN, CRLF2,
RPS27, DDX5, KAT5, IDS, SMAD6, RIPOR2, TFAM, TSPAN7, LMNB2, RIPK3, ALDH6A1, RANBP1, RPS7, HSPH1, MAP3K2, TCF7L2, WIPF1, DNAJC5, ITGB7, YWHAZ, QRICH2, HDAC3, H2AC20, CRNKL1, ZFYVE19,
SLC35A2, EIF3E, DDX3X, NR1D2, RELB, ANXA2, LOC102723996, LARP4B, LPA, CAVIN2, MAP3K8, CEP70, HAUS4, HMGN1, KCNA3, MSX1, AHNAK, FKBP4, ENAH, CALM1, ARHGDIA, HNRNPA1, ODF2, ITGAE, POTEF,
DOK4, RAN, TOMM40, RPS24, RPL4, NXF1, YIF1A, NRTN, LPAR3, RPL8, RPL22, CHAF1B, SP3, CEP350, IL37, GZMB, CTLA4, POC1A, KRT9, NUMA1, ACTN4, DARS1, LILRB1, PTPRC, FLVCR1
